# Periosteum-derived progenitor cell, Periosteum

Organism: Homo sapiens
Source: CellMarker 2.0
Tissue: Periosteum
Condition: normal

Marker genes (4):
- ALCAM (activated leukocyte cell adhesion molecule): reported as CD166; experiment (PMID 15977065)
- CD9 (CD9 molecule): experiment (PMID 15977065)
- THY1 (Thy-1 cell surface antigen): reported as CD90; experiment (PMID 15977065)
- PTPRC (protein tyrosine phosphatase receptor type C): reported as CD45; experiment (PMID 15977065)

Papers: Isolation of human periosteum-derived progenitor cells using immunophenotypes for chondrogenesis. Biotechnology letters 2005 (PMID 15977065)
